Organism: Mus musculus
Source: miEAA, miRTarBase mature

microRNAs (3):
- mmu-let-7b-5p
- mmu-miR-125b-5p
- mmu-miR-3065-5p

microRNA set: Arid3b
